Set: MITD1
Species: Homo sapiens
Database: Harmonizome dataset Pathway Commons Protein-Protein Interactions
Description: MIT, microtubule interacting and transport, domain containing 1.  (NCBI Entrez Gene Database, 129531)
Link: http://www.ncbi.nlm.nih.gov/gene/129531
Set type: interacting protein
Association: protein-protein associations from low-throughput or high-throughput protein-protein interaction data
Measurement: association by data aggregation

Genes (61):
ATF7, ATP6V0A1, ATP6V1A, ATP6V1B1, ATP6V1B2, ATP6V1C1, ATP6V1D, ATP6V1E1, ATP6V1G1, ATP6V1H, BANF1, CD63, CD9, CHMP1A, CHMP1B, CHMP2A, CHMP2B, CHMP3, CHMP4B, CHMP5, CSNK2B, CTSD, DNAJC13, DNAJC5, FLOT1,
FTH1, GBA1, GGH, GNB1, IST1, KIF21B, LAMP1, LAMP2, LAMTOR1, MRPS28, MRPS9, MYO1B, MYO1D, MYO3B, MYOF, NCSTN, PKP4, PLBD1, RAB22A, RAB35, RALB, RRAS, S100A11, SCARB2, SERPINA3,
SLC35F6, STOM, STX8, TACSTD2, TFRC, TM9SF1, TMEM192, TMOD3, VAMP7, VAMP8, VTI1B
